Organism: Rattus norvegicus
Source: Rat Genome Database disease ontology annotations
Evidence codes: ISO sequence orthology

Genes annotated directly (10):
- Xrcc1 (X-ray repair cross complementing 1): susceptibility, ISO PMID:19194663
- Il10 (interleukin 10): ISO PMID:30109600
- Il2rb (interleukin 2 receptor subunit beta): ISO PMID:1325198
- F2 (coagulation factor II, thrombin): disease progression, ISO PMID:21805422
- Adipoq (adiponectin, C1Q and collagen domain containing): ISO PMID:16115302
- Cyp2e1 (cytochrome P450, family 2, subfamily e, polypeptide 1): ISO PMID:20939108
- Smad4 (SMAD family member 4): ISO PMID:22799322
- Gpc3 (glypican 3): ISO PMID:28801286
- Cd163 (CD163 molecule): ISO PMID:31687981
- Col1a1 (collagen type I alpha 1 chain): ISO PMID:1670041

Further genes annotated to more specific terms (190):
Ptprc, Cd226, Usp18, Krt8, Gstt1, Klrk1, Birc3, Il12a, Tlr7, Mir100, Igf2, Krt18, Cyp27b1, RT1-Ha, Trem1, Cd209d, Il1b, Ifnar1, Abcb1a, Ifnl3, Hp, Mir192, Il2, Cldn1, Il18,
Il6, Ggt1, Loxl2, Itgb6, Tnfaip3, Il1rl1, Stat2, Hfe, Ang, Ppara, Itpa, Ido1, Ifna2, Sting1, RT1-Ba, Ncr1, Mir146a, Tnfrsf1a, Grap2, Ccr5, Lox, Ube2l3, Rig1, Ccnd1, Cd274,
Mir21, Gpt, Tlr4, Mthfr, Slc10a1, Mir28, Stat3, Zfhx3, Myd88, Nfkbia, Apoe, Prex2, Scarb1, Afp, Pten, Mir125b2, Tlr3, Mir190a, Mx1, Map4k4, Mir107, Ifnb1, Rnasel, Vdr, Keap1,
Tlr9, Stat1, Plau, RT1-Bb, Mir204, Foxp3, Klrc1, Samhd1, Apoa1, Mir99a, Prdm1, Il27, C1qc, Cxcl10, Plaur, Stat4, Cemip2, Myc, Irf5, Ccnd2, Il13, Ccn2, Tert, Ca9, Cd1d1,
RT1-Db1, Dock8, Eif2ak3, Ccl4, Mir181c, Cpt1a, Gpt2, Ifna1, Mir122, Ccl2, Abca1, Mir223, Fas, Mir148a, RT1-M3-1, Aurka, Il21, Ace, Clec4m, C2, Jak1, Crp, Ifnl1, Faslg, Nfkb1,
Isg15, Pdcd1, Spp1, Tlr2, Mir155, Tgfb1, Il17d, Il33, Tap1, Ncr3, Mir455, Eif2ak2, Tnfsf13b, Lepr, Ctla4, Cyp3a2, Tlr8, Kat2a, Prdx5, Tnf, Cd68, Cd81, Lep, Ptx3, Irf9,
Mir193b, Eftud2, Mir194-2, Ugt1a6a, Il4, Il12b, Abcb11, Gstm1, Ifngr1, Slc11a1, Fbxo11, RT1-Hb-ps1, Irf1, Adar, Slc6a4, Oprm1, Mpl, Lgals3, Cyp2d4, Itih4, Ugt1a1, Mirlet7c-1, Zc3h12a, Il10rb, Mbl2,
Ctnnb1, Ldlr, Kir3dl1, Prf1, Ifng, Lpl, Aicda, Mir365b, Ccr3, Ccl5, Ppia, Ifnar2, Prkcsh, Cyp2b1, Ppp1r15a

Disease: Human Viral Hepatitis
INFLAMMATION of the LIVER in humans due to infection by VIRUSES. There are several significant types of human viral hepatitis with infection caused by enteric-transmission (HEPATITIS A; HEPATITIS E) or blood transfusion (HEPATITIS B; HEPATITIS C; and HEPATITIS D).
Identifier: DOID:9007329
Synonyms: viral human hepatitis infection
Parent terms: is a viral hepatitis
Child terms with annotated genes: hepatitis A (5); hepatitis C (132); hepatitis B (125)
